# eukaryotic translation initiation factor 4F complex

Organism: Aspergillus nidulans FGSC A4
Source: Gene Ontology annotations
Aspect: cellular component
Evidence codes: IBA biological aspect of ancestor

The eukaryotic translation initiation factor 4F complex is composed of eIF4E, eIF4A and eIF4G; it is involved in the recognition of the mRNA cap, ATP-dependent unwinding of the 5'-terminal secondary structure and recruitment of the mRNA to the ribosome.

Genes annotated directly: part of, IBA (5):
ANIA_01080, ANIA_03411, ANIA_06060, ANIA_08191, tif1

Identifier: GO:0016281
Synonyms: cytoplasmic cap-binding complex; eIF-4F
Parent terms: is a RNA cap binding complex; part of cytoplasm
